Gene set: chek1
Species: Homo sapiens
Database: Harmonizome dataset GeneRIF Biological Term Annotations
Description: checkpoint kinase 1. The protein encoded by this gene belongs to the Ser/Thr protein kinase family. It is required for checkpoint mediated cell cycle arrest in response to DNA damage or the presence of unreplicated DNA. This protein acts to integrate signals from ATM and ATR, two cell cycle proteins involved in DNA damage responses, that also associate with chromatin in meiotic prophase I. Phosphorylation of CDC25A protein phosphatase by this protein is required for cells to delay cell cycle progression in response to double-strand DNA breaks. Several alternatively spliced transcript variants have been found for this gene. [provided by RefSeq, Oct 2011] (NCBI Entrez Gene Database, 1111)
Set type: biological term
Association: gene-biological term associations from literature-supported statements describing functions of genes
Measurement: association by literature curation

Genes (8):
CHEK1 BUB1 VWA5A BCL6 EI24 IRAK1 ATR XIAP
